# Abnormal pulse pressure

Organism: Homo sapiens
Source: Human Phenotype Ontology gene annotations

An anomaly of the pulse pressure, which is defined as the systolic pressured minus the diastolic pressure.

Genes with this phenotype in their diseases (1):
- RYR1 (ryanodine receptor 1): Exercise-induced malignant hyperthermia (ORPHA:466650, frequent)

Further genes annotated to more specific terms (1):
- ALB (albumin)

Identifier: HP:0030850
Parent terms: is a Abnormal vascular physiology
Child terms with annotated genes: Low pulse pressure (1)
